Organism: Oreochromis niloticus
Source: singleCellBase
Tissue: Kidney

Markers, PMID 32971213 (3):
- COE1
- cd22 (cd22 molecule)
- SIGLEC9

Cell type: B cells, Kidney
Papers: Single-cell RNA-seq reveals different subsets of non-specific cytotoxic cells in teleost
